Organism: Homo sapiens
Source: miEAA, miRPathDB GO Cellular component mature

microRNAs (1):
hsa-miR-33a-3p

microRNA set: presynaptic endocytic zone membrane
